Organism: Homo sapiens
Source: Harmonizome dataset DISEASES Text-mining Gene-Disease Association Evidence Scores 2025
Set type: disease
Association: gene-disease associations from automated text-mining of biomedical literature
Measurement: association by text-mining

Genes (701):
IDH1 IDH2 MGMT ATRX FUBP1 OLIG2 TERT TP53 EGFR CDKN2A PDGFRA KIAA1549 GFAP PTEN H3-3A NF1 NES BRAF CIC SYP H3-3B PIK3CA PROM1 OLIG1 MYBL1
EGF SOX2 CDK4 AKT1 H3C2 MYC PDGFB CDKN2B FGFR1 PIK3CG PIK3CB H3C12 PIK3CD EMP3 MDM2 RBFOX3 MTOR PHLDB1 SHH MYCN MYB HIF1A FGF2 DAXX TACC3
CNP PDGFRB NOTCH1 TACC1 PTPRZ1 GAPDH CTNNB1 ENO2 CD274 H3C3 FGFR3 CD34 MDM4 STAT3 CHI3L1 CDK6 ERBB2 CD8A PDGFA CD44 CCND1 PIK3R1 H3C13 SOX10 PXDNL
PXDN H3-5 TGFB1 H3-4 FAM131B COX8A IL13RA2 ACTB NF2 AJAP1 INA NTRK1 CSPG4 BICRA CD4 SMARCB1 BCAN CDKN2C MN1 MMUT RTEL1 FOXR2 AGO2 ETV1 LRIG2
S100B MET ETV5 BMI1 TCF12 NKX2-2 ETV4 MBP MSH6 COMMD3-BMI1 MMP2 AIF1 ASCL1 KRAS BCL2 FGFR2 CTLA4 MMP9 IGFBP2 LEUTX RELA PECAM1 EZH2 CASP3 NANOG
NOTCH2 QKI MSI1 ZNF296 NLGN3 D2HGDH NTRK2 KIT DMBT1 SRC POU3F2 H3C6 LRIG1 PTN FABP7 POU5F1 IFNG BIRC5 PCNA TTYH1 DUX4 TET2 HAVCR2 KDR L1CAM
EZHIP LRIG3 ATM MLH1 TNF FUT4 MAP2 FN1 EPHA2 MSH2 CDH1 CD276 PMS2 SOX8 CA9 PARP1 ALK NRAS NFIA PDCD1 PCDHGA11 CD163 FGF3 RNF130 DLL3
YAP1 SMARCA4 FGF6 CSF1R ANXA5 FGF17 GLI1 CXCR4 IDO1 FGF20 FGF5 FGF10 ACVR1 FGF22 PTPN11 FGF16 FGF9 LDHA FGF18 FGF8 ALB FGF4 TCHP IL6 PTCH1
HRAS CD68 PATZ1 CDKN1A SLC12A5 EPAS1 SALL2 SOX9 LAG3 AOC2 PTPRC SETD2 FGF7 PIK3C3 SZRD1 MAPK3 CCND2 CITED4 MAP2K1 NFKB1 BCL2L1 JUN TP73 RB1 NTRK3
IL10 CXCL12 ID4 CNOT1 BAX DCX ETDB NCAM1 SHTN1 SYT1 TUBB3 CDH2 HDAC9 BRCA1 GALC ROS1 ABCG2 E2F1 TSC2 BCAT1 CCL2 CDK2 ZNF606-AS1 SLC1A3 DNMT1
PLAUR L2HGDH FOXM1 GABRA1 TGFB2 FUBP3 SEPTIN14 KLF4 UBP1 FGF13 IGF1R CHEK2 SNAI1 PPM1D ITK CSF1 ERBB3 IL1B PDCD1LG2 VIM FLT1 KDM4A ISL2 CXCL8 MKI67
MMP14 GJA1 ETNPPL ESR1 EWSR1 SLC2A1 CD86 TK2 IL2 WNK2 CD99 ZEB1 SOX4 HGF SMOC1 ITGA6 RHOA IGF1 MTDH ERBB4 HEY1 SLC1A2 CTNNA3 TIMP3 RPS6KB1
CDC42 CHEK1 SRGAP3 AURKA PIK3C2B ATXN1L CSMD2 STAT1 WT1 CCNL2 NEFL EP300 FOXP3 LGALS3 PKM GABPA SOX11 TTN RET CCK TIMP1 ITGAM JAG1 SRGAP2 RTN4
CSF2 PDPN CX3CR1 GSK3B ABCB1 ETFA HES5 PAX6 PRKCA FBXW7 CD99L2 RASSF1 MAGED4B TSPO POLE BMP4 BDNF PLP1 AKT3 POLD1 KCNJ10 MSR1 NFIB SOX6 CDKN1B
CCNA2 CD80 SLC7A11 CDKN3 DLL1 ABL1 CREB1 MOBP IFNB1 STMN1 THBS1 SNAI2 LOX CASP8 SEC61G NAPRT ARHGAP35 GNG5 HNF4A FOS CAMTA1 GLS2 SLC2A3 TRIM3 KDM6A
SLC16A3 PHGDH CREBBP WEE1 HGFAC BEX2 GLI2 TMEM119 RAD51 CDK1 PCDHGA1 MTAP ALKBH1 MELK SUFU GLUL BRCA2 DAPK1 SLC16A4 MAGED4 HSP90AA1 CCNB1 TIGIT GLIPR1 TOP2A
CCNA1 PLK1 TET1 PMEL ATAD2B ARID1A ADAM10 MAGEA1 GLS TWIST1 CDH17 CXCL10 IQGAP1 FH INS SLITRK4 ALKBH2 CA11 HSP90AB1 SMARCE1 SRSF1 BRD4 CD24 CD47 DNMT3A
ADGRL4 ATXN1 ALDH1L1 PNMA8A SDHC TGFA KCNA3 IGF2 JAK2 FGF1 AKT2 NECAP2 PLAU FOXG1 DICER1 MAG POTEF HDAC1 NGF CASP9 MAMLD1 DES CENPK CTCF HEY2
SLC35G2 PTGS2 PVR PJA1 ITGB1 TFRC WNT5A KDM4C GRB2 CAV1 STAT5B GOPC CYCS PRKDC IL4 BCL2L12 ANGPT2 FOSB SMARCA2 CD70 ASPA PTK2 IL13 HLA-A MAPK1
TEK STMN3 SOWAHA GPNMB FASLG ETV6 BCR SSBP2 SOX13 KBTBD4 BCAS1 ATOH1 RHOC CLCN6 SSTR2 BECN1 MOG HSPA5 OR5AC2 OLIG3 C2orf80 PTBP1 STAT6 KDM1A NOP53
AXL SRY ANXA1 CHGA CLIC1 EIF4EBP1 REST IL1A SLC1A5 P2RY12 NEU2 PGR POLD3 ABCC3 ANXA2 SLC16A1 SDHB STAT5A VCL SPP1 LGALS9 GABBR2 SRI S100A4 ARG1
POLD2 CLDN5 EPHB2 SOX5 CD28 IDO2 GABBR1 SLC7A5 CCR2 EPHA3 H3C14 CDC20 NPM1 NOTCH3 CCL5 PDGFC POSTN GABPB1 RUNX1 NKX6-2 BMP2 MCL1 FLT3 GPR17 DNAH8
ABCA2 MMP24 PLCG1 KHSRP SUZ12 NAMPT NEUROG2 SIRT1 TNFRSF9 DDX3X LANCL2 BEX1 MRC1 RAF1 IGF2BP3 CD40 NGFR SMAD4 HK2 CD19 CX3CL1 HSPB1 EIF4E DRG2 FCGR3A
VOPP1 SOS1 RASA1 SMC4 ANXA7 TRIM67 TNFRSF1A BSG EZR AURKB TGFBI RELB EPHA1 H2BC21 GDNF CD74 TK1 HIP1R C20orf204 FOLH1 EIF1AD S100A10 EGR1 CNTF E2F2
GZMB CA2 TJP1 ABCC1 GSX2 RICTOR ALDOC CHKA ATP7A ARNT CNTN2 LATS2 ETS1 FCGR3B MAF H2AC18 HSPA4 CXCL9 KMT2A YY1 ABCC5 HDAC2 PXN FUS SMO
LIG4 NUMBL CA12 NRCAM CCNE1 ALKBH5 SPRY4 IFNA1 EIF2AK3 LEF1 NFKBIA NT5E SIRT2 APOE BCORL1 GLUD2 HLA-DRA ENG TBP DIRAS3 ID1 CD3G PC ETS2 NUMB
SMAD2 SLC15A2 ACSS2 PRMT5 RCOR3 PRDX1 TGFBR2 SOX17 SH3GL2 TGIF1 DUSP4 KAT2B MDK EFNB2 MYT1L FOXO1 CD200 TTBK2 PDS5B GAP43 HMGA2 ENO1 PGK1 CD63 SPTA1
DNMT3B GRIA2 SP1 ALDH1A1 SHC1 ACLY SNCAIP HOXA9 H2AC20 MLH3 CCL22 MYO1F RUNX3 THY1 MYBL2 SLITRK5 CTSB FYN ARHGDIA VEGFC VTN LIN28A HES6 ABCC4 POU3F3
SMAD3

Gene list: Oligodendroglioma
A well-differentiated (WHO grade II), diffusely infiltrating neuroglial tumor, typically located in the cerebral hemispheres. It is composed predominantly of cells which morphologically resemble oligodendroglia. The neoplastic cells have rounded homogeneous nuclei and, on paraffin sections, a swollen, clear cytoplasm ('honeycomb' appearance). (Adapted from WHO.). A relatively slow-growing glioma that is derived from oligodendrocytes and tends to occur in the cerebral hemispheres, thalamus, or lateral ventricle. They may present at any age, but are most frequent in the third to fifth decades, with an earlier incidence peak in the first decade. Histologically, these tumors are encapsulated, relatively avascular, and tend to form cysts and microcalcifications. Neoplastic cells tend to have small round nuclei surrounded by unstained nuclei. The tumors may vary from well-differentiated to highly anaplastic forms. (From DeVita et al., Cancer: Principles and Practice of Oncology, 5th ed, p2052; Adams et al., Principles of Neurology, 6th ed, p655)|A well-differentiated (WHO grade II), diffusely infiltrating neuroglial tumor, typically located in the cerebral hemispheres. It is composed predominantly of cells which morphologically resemble oligodendroglia. The neoplastic cells have rounded homogeneous nuclei and, on paraffin sections, a swollen, clear cytoplasm ('honeycomb' appearance). (Adapted from WHO)|A well-differentiated (WHO grade II), diffusely infiltrating neuroglial tumor, typically located in the cerebral hemispheres. It is composed predominantly of cells which morphologically resemble oligodendroglia. The neoplastic cells have rounded homogeneous nuclei and, on paraffin sections, a swollen, clear cytoplasm ('honeycomb' appearance). (Adapted from WHO.)|A relatively slow-growing glioma that is derived from oligodendrocytes and tends to occur in the cerebral hemispheres, thalamus, or lateral ventricle. They may present at any age, but are most frequent in the third to fifth decades, with an earlier incidence peak in the first decade. Histologically, these tumors are encapsulated, relatively avascular, and tend to form cysts and microcalcifications. Neoplastic cells tend to have small round nuclei surrounded by unstained nuclei. The tumors may vary from well-differentiated to highly anaplastic forms (MeSH).|A well-differentiated (WHO grade II), diffusely infiltrating neuroglial tumor of adults, typically located in the cerebral hemispheres. It is composed predominantly of cells which morphologically resemble oligodendroglia. The neoplastic cells have rounded homogeneous nuclei and, on paraffin sections, a swollen, clear cytoplasm ('honeycomb' appearance). It generally recurs locally, with median post-operative survival times ranging from 3 to 5 years for patients with all histological grades. (Adapted from WHO.) (Experimental Factor Ontology, EFO_0000632)
